# combined oxidative phosphorylation deficiency 56

Organism: Mus musculus
Source: Alliance of Genome Resources disease annotations
Evidence codes: IEA electronic annotation

A combined oxidative phosphorylation deficiency characterized by lethargy at birth, hypotonia, developmental delay, myopathy, and ptosis that has material basis in compound heterozygous mutation in the TAMM41 gene on chromosome 3p25.

Associated genes (1):
- Tamm41 (TAM41 mitochondrial translocator assembly and maintenance homolog): implicated via orthology, IEA based on TAMM41 (Hsa)

Identifier: DOID:0070429
Synonyms: COXPD56; TAMM41-related condition
Parent terms: is a autosomal recessive disease; is a combined oxidative phosphorylation deficiency
